Organism: Homo sapiens
Source: Harmonizome dataset Pathway Commons Protein-Protein Interactions
Set type: interacting protein
Association: protein-protein associations from low-throughput or high-throughput protein-protein interaction data
Measurement: association by data aggregation

Genes (1333):
A1CF, ABCA1, ABCA9, ABCB1, ABRA, ACACA, ACACB, ACIN1, ACLY, ACOT9, ACTA2, ACTB, ACTBL2, ACTC1, ACTG2, ACTL6A, ADAMTS20, ADAR, ADD1, ADD3, ADNP, AGBL1, AGK, AGPAT1, AHCY,
AHDC1, AHNAK, AHNAK2, AIFM1, AIFM2, AIMP1, AIMP2, AJAP1, AKAP1, AKAP8, ALB, ALDH3A2, ALKBH5, ALPK3, ALYREF, AMPD1, ANLN, ANXA2, AP2A1, AP2B1, AP2M1, AP4B1, API5, AQR, ARFGAP1,
ARG1, ARHGEF2, ARID4B, ARID5B, ARRB1, ASCC2, ASCC3, ASF1A, ASF1B, ASPH, ATAD3A, ATG3, ATG4B, ATG7, ATIC, ATM, ATP1A2, ATP5F1A, ATP5F1B, ATP5F1C, ATP5F1D, ATP5PB, ATP5PD, ATP5PO, ATP6V1D,
ATXN2L, AUH, AURKB, BAG4, BAHCC1, BCAS2, BCKDHA, BCL7A, BCLAF1, BICRA, BMS1, BPTF, BRD10, BRIX1, BRWD1, BUB1, BUD23, BYSL, C18orf32, C19orf53, C1QBP, C4A, C8orf33, CACNA1G, CAD,
CALCOCO2, CALD1, CALR, CAMSAP3, CAND1, CAPRIN1, CASC3, CAVIN1, CAVIN3, CBFB, CBR3, CBS, CBX1, CBX3, CBX5, CCAR1, CCDC59, CCDC86, CCDC9, CCM2L, CCT2, CCT3, CCT4, CCT5, CCT6A,
CCT7, CCT8, CDC26, CDC40, CDC42, CDC42EP1, CDC5L, CDCA8, CDK2AP1, CDK5RAP2, CDV3, CELF1, CENPV, CEP170, CEP55, CFAP91, CFL1, CHAF1A, CHAF1B, CHAMP1, CHCHD1, CHD4, CHLSN, CHTOP, CIRBP,
CKAP4, CKB, CLEC11A, CLSTN1, CLTC, CLTCL1, CMAS, CNBP, CNN3, CNOT11, CNOT4, CNP, CNTN5, COA6, COBLL1, COPS5, COXFA4, CPSF1, CPSF2, CPSF6, CPSF7, CPT1A, CRNKL1, CROCC, CRYZ,
CSDE1, CSF1, CSMD2, CSNK1A1, CSTB, CSTF2, CSTF3, CTBP1, CTCF, CTNND1, CTPS1, CTR9, CTSA, CUL1, CUL3, CUL4B, CUL5, CWC15, CWC22, CWF19L1, CYBA, CYP2U1, DACT1, DAP3, DARS1,
DAZAP1, DBR1, DDB1, DDB2, DDOST, DDRGK1, DDX1, DDX17, DDX18, DDX21, DDX23, DDX24, DDX27, DDX28, DDX39A, DDX39B, DDX3X, DDX3Y, DDX42, DDX47, DDX5, DDX50, DDX51, DDX54, DDX55,
DDX56, DDX6, DECR1, DECR2, DENND3, DENND6B, DGAT2L7P, DHCR24, DHRS2, DHX15, DHX16, DHX30, DHX37, DHX57, DHX58, DHX8, DHX9, DIP2B, DIRAS2, DIS3, DKC1, DNAAF4, DNAH8, DNAJA1, DNAJB12,
DNAJC10, DNAJC13, DNAJC9, DPM1, DPY30, DRG1, DSN1, DSP, DTYMK, DUS3L, DUSP15, DUT, DYNC1LI1, DYNC2H1, DYNLRB1, EEF1A1, EEF1A1P5, EEF1A2, EEF1B2, EEF1D, EEF1E1, EEF1G, EEF2, EFTUD2, EHHADH,
EHMT1, EHMT2, EIF1AX, EIF2AK2, EIF2B4, EIF2S1, EIF2S2, EIF2S3, EIF3A, EIF3B, EIF3C, EIF3D, EIF3E, EIF3F, EIF3G, EIF3H, EIF3I, EIF3K, EIF3L, EIF3M, EIF4A1, EIF4A3, EIF4B, EIF4G1, EIF4H,
EIF5A, EIF6, ELAVL1, ELFN1, EMG1, EML4, ENO1, ENO2, EP400, EPB41, EPB41L1, EPB41L2, EPC1, EPRS1, ERBIN, ERH, ERI1, ERP44, ESF1, ESRP2, ESYT1, ESYT2, ETV3, ETV6, EWSR1,
EXOSC1, EXOSC10, EXOSC2, EXOSC4, EXOSC5, EXOSC6, EXOSC9, FAF2, FAM117B, FAM120A, FANCM, FAR1, FASN, FASTKD1, FASTKD2, FAU, FBL, FEN1, FERMT3, FGFBP1, FIP1L1, FLCN, FLNA, FMR1, FN1,
FNIP1, FOSL2, FOXC2, FRMD6, FRMPD4, FTSJ3, FUBP1, FUBP3, FUS, FXR1, FYTTD1, FZD10, FZR1, G3BP1, G3BP2, GABARAP, GABARAPL2, GABRR1, GAPDH, GAR1, GEMIN2, GEMIN5, GFAP, GFPT1, GLA,
GMPPA, GNL2, GNL3, GPATCH4, GPC4, GPC6, GPR158, GRB7, GRPEL1, GRSF1, GRWD1, GSK3B, GSTP1, GTF2B, GTF2E2, GTF2I, GTF3C1, GTF3C2, GTF3C4, GTF3C5, GTPBP10, GTPBP4, GUF1, H1-0, H1-1,
H1-10, H1-2, H1-4, H1-5, H2AC1, H2AC12, H2AC13, H2AC14, H2AC19, H2AC20, H2AC25, H2AC4, H2AC6, H2AC7, H2AJ, H2AZ1, H2AZ2, H2BC11, H2BC12, H2BC12L, H2BC13, H2BC14, H2BC15, H2BC17, H2BC18,
H2BC21, H2BC26, H2BC3, H2BC5, H2BC7, H2BC9, H3-3A, H3-4, H3C15, H3C2, H4C6, HACD3, HADHA, HADHB, HARS2, HAT1, HCFC2, HDLBP, HEXIM1, HEXIM2, HIRA, HK1, HKDC1, HLA-B, HMGB1,
HMGB2, HMGB3, HNRNPA0, HNRNPA1, HNRNPA2B1, HNRNPA3, HNRNPAB, HNRNPC, HNRNPD, HNRNPDL, HNRNPF, HNRNPH1, HNRNPH2, HNRNPH3, HNRNPK, HNRNPL, HNRNPLL, HNRNPM, HNRNPR, HNRNPU, HNRNPUL2, HOXA10, HOXB5, HP1BP3, HPRT1,
HPSE, HSD17B10, HSD17B4, HSDL2, HSP90AA1, HSP90AA2P, HSP90AB1, HSP90B1, HSPA1B, HSPA1L, HSPA4, HSPA5, HSPA6, HSPA7, HSPA8, HSPA9, HSPB1, HSPD1, HSPE1, HSPH1, IARS1, ICAM1, IFI16, IGF2BP1, IGF2BP2,
IGF2BP3, IGSF8, IK, IL16, IL1B, ILF2, ILF3, IMMT, IMP3, IMPDH2, INCENP, INSM1, IPO5, IPO8, IQGAP1, ISY1, ITGAL, JUN, KALRN, KANK2, KARS1, KBTBD6, KCNG3, KCNH2, KCTD12,
KEAP1, KHDRBS1, KHSRP, KIAA0319, KIF12, KIF20B, KIF2A, KIFC1, KLF10, KLF16, KMT2A, KPNA2, KPNA3, KPNA4, KPNB1, KRT1, KRT10, KRT13, KRT14, KRT16, KRT2, KRT24, KRT5, KRT6C, KRT71,
KRT75, KRT9, KYAT3, LAD1, LAMA5, LARP1, LARP1B, LARP4, LARP4B, LARS1, LBX2, LCN12, LDHA, LDHB, LGALS1, LGALS3BP, LGALS7B, LGMN, LIG3, LIMS1, LIN28B, LLGL1, LOX, LRIF1, LRP1B,
LRPPRC, LRRC59, LSM1, LSM14A, LSM14B, LSM2, LSM3, LSM4, LSM6, LSM7, LUC7L, LUC7L2, LUC7L3, LUZP1, LYAR, LYZ, MAGEB10, MAGI1, MAGOH, MAGOHB, MAGT1, MAP1A, MAP3K1, MAP3K5, MAP3K7,
MAP4, MAP7D1, MAP7D3, MARCKS, MARCKSL1, MARK2, MARS1, MAST4, MATN4, MATR3, MAU2, MAX, MAZ, MCCC1, MCCC2, MCF2L2, MCM3, MCM4, MCM5, MCTP2, MDH2, ME2, MED12L, METTL16, METTL17,
MFHAS1, MGMT, MIB1, MICU1, MICU2, MIDEAS, MIF, MIS12, MOGS, MORF4L2, MOV10, MPG, MPHOSPH10, MPO, MPP2, MRE11, MRGBP, MRM1, MRPL11, MRPL12, MRPL14, MRPL15, MRPL18, MRPL22, MRPL40,
MRPL41, MRPL48, MRPL9, MRPS12, MRPS14, MRPS15, MRPS16, MRPS17, MRPS18B, MRPS2, MRPS23, MRPS26, MRPS27, MRPS28, MRPS31, MRPS34, MRPS35, MRPS7, MRPS9, MRTFA, MSH2, MSH3, MSH6, MSI2, MTDH,
MTFMT, MTHFD1, MTHFD1L, MTREX, MTRF1, MUC3A, MUC5AC, MYBBP1A, MYC, MYO18A, MYO1D, NAA38, NAIP, NAP1L1, NARF, NARS1, NAT10, NAV3, NCAPD3, NCOA7, NCOR1, NCOR2, NEDD4, NEK9, NELFB,
NELFE, NFATC2IP, NFIL3, NIP7, NIPBL, NIPSNAP1, NIPSNAP2, NKRF, NME4, NMT1, NOA1, NOB1, NOC2L, NOC3L, NOC4L, NOLC1, NOM1, NOMO2, NONO, NOP14, NOP16, NOP2, NOP53, NOP56, NOP9,
NPC1L1, NPLOC4, NPM1, NPR1, NPTX2, NRDC, NRF1, NSL1, NSMAF, NSUN2, NSUN4, NUCLEOLIN, NUDT1, NUDT16L1, NUDT21, NUP210, NUP88, NUP98, NUSAP1, NXF1, OBSCN, OPHN1, OTUD4, PABPC1, PABPC4,
PABPN1, PADI2, PALD1, PAN2, PARP1, PARP2, PBXIP1, PCBD1, PCBP1, PCBP2, PCCA, PCCB, PCMT1, PDF, PDHA2, PDHB, PDIA6, PDLIM4, PDS5B, PDXK, PECR, PEG10, PEG3, PES1, PFDN2,
PFN1, PGAM5, PGD, PHB2, PHF20, PHF5A, PHF6, PITX2, PKM, PKP3, PLA2G4A, PLCD3, PLEKHH1, PLK1, PLOD1, PLOD2, PLRG1, PMF1, PML, PNN, PNO1, PNPLA6, POFUT2, POGZ, POLD1,
POLDIP3, POLG, POLG2, POLR1A, POLR1C, POLR1G, POLR2A, POLR2B, POLR2C, POLR2E, POLR2H, POLR2I, POLR3A, POLR3C, POLR3D, POLRMT, POP1, POP4, POP5, POTEE, POTEF, PPA1, PPA2, PPIA, PPIE,
PPIP5K2, PPP1CA, PPP1CC, PPP1R10, PPP2CA, PPP2CB, PPP2R1A, PPP2R2B, PPP2R3B, PPP2R5A, PPP2R5E, PRDX1, PRDX2, PRDX3, PRDX4, PREX2, PRG4, PRH2, PRKAA1, PRKAG1, PRKAR1B, PRKCI, PRKCZ, PRKDC, PRKN,
PRKRA, PRMT1, PRP4K, PRPF19, PRPF3, PRPF31, PRPF4, PRPF6, PRPF8, PRR11, PRR14, PRRC2A, PRRC2C, PSMA3, PSMB1, PSMC1, PSMC4, PSMD2, PSME3, PSPC1, PTBP1, PTBP3, PTCD3, PTRH2, PUF60,
PUM3, PUS1, PUS7, PWP1, PYCR3, PYM1, QARS, QKI, QPCTL, RAB11FIP5, RAB3GAP2, RAD50, RAG1, RALGAPA1, RALY, RAMAC, RANBP6, RARS1, RASAL3, RBBP4, RBBP7, RBFA, RBFOX2, RBM10, RBM12,
RBM14, RBM15, RBM17, RBM19, RBM22, RBM26, RBM27, RBM28, RBM3, RBM39, RBM42, RBM8A, RBMX, RBMXL2, RCBTB1, RCN2, RECQL, RFC1, RFC2, RFC3, RFC4, RFC5, RFX7, RIMS2, RLF,
RNASEH1, RNMT, RNPS1, RO60, RPA1, RPA2, RPA3, RPF2, RPL10, RPL10A, RPL10L, RPL11, RPL12, RPL13, RPL13A, RPL13AP3, RPL14, RPL15, RPL17, RPL18, RPL18A, RPL19, RPL21, RPL22, RPL23,
RPL23A, RPL24, RPL26, RPL27, RPL27A, RPL28, RPL3, RPL30, RPL31, RPL32, RPL34, RPL35, RPL35A, RPL36, RPL36A, RPL36AL, RPL37, RPL37A, RPL38, RPL4, RPL5, RPL6, RPL7, RPL7A, RPL7L1,
RPL8, RPLP0, RPLP1, RPLP2, RPN1, RPP30, RPRD2, RPS10, RPS11, RPS12, RPS13, RPS14, RPS15, RPS15A, RPS16, RPS17, RPS18, RPS19, RPS2, RPS20, RPS21, RPS23, RPS24, RPS25, RPS26,
RPS27, RPS27L, RPS28, RPS29, RPS3, RPS3A, RPS4X, RPS4Y1, RPS4Y2, RPS5, RPS6, RPS7, RPS8, RPS9, RPSA, RPUSD2, RRM1, RRP1, RRP12, RRP1B, RRS1, RSL1D1, RTCA, RTCB, RTRAF,
RUNX1, RUNX2, SACS, SAMD9L, SAP18, SART1, SBNO2, SCAF1, SCAI, SDAD1, SDF4, SDHA, SDHB, SEC11A, SEC11C, SEC23A, SEC23B, SEC24A, SEC24B, SEC24C, SEC31B, SENP7, SERBP1, SERPINH1, SETX,
SF1, SF3A1, SF3A3, SF3B1, SF3B2, SF3B3, SF3B4, SF3B5, SFPQ, SGO1, SGO2, SGPL1, SH3RF1, SHANK2, SHE, SHMT2, SIPA1L3, SLC1A3, SLC25A10, SLC25A3, SLC25A5, SLC25A6, SLC27A2, SLC3A2, SLIRP,
SLK, SLTM, SMARCA2, SMARCA4, SMARCA5, SMARCB1, SMARCC1, SMC6, SMTN, SMU1, SMYD4, SND1, SNRNP200, SNRNP40, SNRNP70, SNRPA, SNRPA1, SNRPB, SNRPB2, SNRPC, SNRPD1, SNRPD2, SNRPD3, SNRPE, SNRPF,
SNRPG, SNU13, SNW1, SNX19, SON, SOX15, SPATA31H1, SPATS2L, SPCS1, SPCS2, SPCS3, SPTAN1, SQOR, SQSTM1, SREK1, SRP14, SRP9, SRPRA, SRPRB, SRRM1, SRRM2, SRRT, SRSF1, SRSF10, SRSF11,
SRSF12, SRSF2, SRSF3, SRSF4, SRSF5, SRSF6, SRSF7, SRSF8, SRSF9, SSB, SSBP1, SSR4, ST6GALNAC6, STAU1, STBD1, STRAP, STRBP, SUB1, SUCLG1, SUCLG2, SUPT5H, SUV39H1, SUV39H2, SUZ12, SYNCRIP,
SYNE1, TAF15, TAF2, TARDBP, TARS2, TBC1D15, TBL2, TCP1, TDG, TECR, TEFM, TENM2, TEX10, TEX2, TFAM, TFB2M, TFG, TFPI, THBS1, THOC6, THRAP3, TIA1, TIAL1, TIMM50, TJP1,
TMEM109, TMEM131L, TMEM160, TMEM214, TMPRSS11A, TNFRSF18, TNPO1, TNR, TNRC6B, TNS2, TOE1, TOP1, TOX4, TP53, TPH1, TPI1, TPP1, TRA2A, TRA2B, TRABD2A, TRAK1, TRAP1, TRIM25, TRIM28, TRIM56,
TRMT112, TRMT2A, TRMT6, TRMT61A, TRPM1, TRRAP, TSLIG2, TSLIG3A, TSLIG3B, TSLIG3C, TSR1, TSR2, TUBA1A, TUBA1B, TUBA1C, TUBA4A, TUBB, TUBB1, TUBB2A, TUBB3, TUBB4B, TUBB6, TUBG1, TUFM, TXN,
U2AF1, U2AF2, U2SURP, UBA1, UBA52, UBAP2L, UBC, UBTF, UFL1, UHRF1, UNC80, UPF1, UQCRFS1, USP10, USP36, USP39, USP48, USP7, UTP14A, UTP23, UTP3, VIM, WBP2, WDFY3, WDR6,
WDR77, WIPF1, WIZ, XAB2, XKRX, XPA, XRCC1, XRCC5, XRCC6, XRN2, XYLT1, YAE1, YAF2, YBX1, YBX3, YTHDC1, YTHDC2, YTHDF2, YTHDF3, YWHAE, YWHAQ, YWHAZ, ZBTB18, ZBTB40, ZC2HC1A,
ZC3H11A, ZC3H13, ZC3H14, ZC3H15, ZC3H18, ZC3H4, ZC3H7B, ZC3HAV1, ZC3HAV1L, ZCCHC3, ZFHX3, ZFP1, ZFP82, ZFP91, ZFR, ZMYM3, ZNF106, ZNF195, ZNF227, ZNF264, ZNF274, ZNF280D, ZNF302, ZNF324, ZNF324B,
ZNF326, ZNF346, ZNF354B, ZNF45, ZNF460, ZNF462, ZNF483, ZNF510, ZNF518A, ZNF541, ZNF552, ZNF566, ZNF568, ZNF569, ZNF585A, ZNF585B, ZNF586, ZNF620, ZNF625, ZNF649, ZNF688, ZNF689, ZNF703, ZNF724, ZNF740,
ZNF747, ZNF764, ZNF773, ZNF787, ZNF8, ZNF829, ZRANB2, ZZEF1

Set: RPL26L1
ribosomal protein L26-like 1. This gene encodes a protein that shares high sequence similarity with ribosomal protein L26. It is not currently known whether the encoded protein is a functional ribosomal protein or whether it has evolved a function that is independent of the ribosome. Transcript variants utilizing alternative polyA signals exist. [provided by RefSeq, Jul 2008] (NCBI Entrez Gene Database, 51121)
Link: http://www.ncbi.nlm.nih.gov/gene/51121
